GO term: regulation of lymphocyte migration
Species: Homo sapiens
Database: Gene Ontology annotations
Description: Any process that modulates the frequency, rate or extent of lymphocyte migration.
Identifier: GO:2000401
Parent terms: is a regulation of mononuclear cell migration
Regulates: regulates lymphocyte migration
Child terms with annotated genes: regulation of lymphocyte chemotaxis (22); negative regulation of lymphocyte migration (15); positive regulation of lymphocyte migration (39); regulation of T cell migration (44)
Aspect: biological process
Evidence codes: IBA biological aspect of ancestor; IEA electronic annotation; IMP mutant phenotype; ISS sequence or structural similarity

Genes annotated directly (5):
- DSG4 (desmoglein 4): involved in, ISS; IEA
- GCSAM (germinal center associated signaling and motility): involved in, IEA
- GCSAML (germinal center associated signaling and motility like): involved in, IEA
- MSN (moesin): involved in, IMP PMID:19255442
- STK10 (serine/threonine kinase 10): involved in, IMP PMID:19255442; IBA; IEA

Further genes annotated to more specific terms (59):
- ABL1 (ABL proto-oncogene 1, non-receptor tyrosine kinase)
- ABL2 (ABL proto-oncogene 2, non-receptor tyrosine kinase)
- ADAM10 (ADAM metallopeptidase domain 10)
- ADAM17 (ADAM metallopeptidase domain 17)
- ADAM8 (ADAM metallopeptidase domain 8)
- ADTRP (androgen dependent TFPI regulating protein)
- AIF1 (allograft inflammatory factor 1)
- AIRE (autoimmune regulator)
- AKT1 (AKT serine/threonine kinase 1)
- APOD (apolipoprotein D)
- APP (amyloid beta precursor protein)
- ASCL2 (achaete-scute family bHLH transcription factor 2)
- CCL2 (C-C motif chemokine ligand 2)
- CCL20 (C-C motif chemokine ligand 20)
- CCL21 (C-C motif chemokine ligand 21)
- CCL3 (C-C motif chemokine ligand 3)
- CCL4 (C-C motif chemokine ligand 4)
- CCL5 (C-C motif chemokine ligand 5)
- CCL7 (C-C motif chemokine ligand 7)
- CCR2 (C-C motif chemokine receptor 2)
- CCR6 (C-C motif chemokine receptor 6)
- CD200 (CD200 molecule)
- CD200R1 (CD200 receptor 1)
- CD69 (CD69 molecule)
- CXCL10 (C-X-C motif chemokine ligand 10)
- CXCL12 (C-X-C motif chemokine ligand 12)
- CXCL13 (C-X-C motif chemokine ligand 13)
- DOCK8 (dedicator of cytokinesis 8)
- FADD (Fas associated via death domain)
- GPR15LG (G protein-coupled receptor 15 ligand)
- IL27RA (interleukin 27 receptor subunit alpha)
- ITGA4 (integrin subunit alpha 4)
- ITGB3 (integrin subunit beta 3)
- JAM2 (junctional adhesion molecule 2)
- KLRK1 (killer cell lectin like receptor K1)
- LGALS9 (galectin 9)
- LRCH1 (leucine rich repeats and calponin homology domain containing 1)
- MADCAM1 (mucosal vascular addressin cell adhesion molecule 1)
- MIA3 (MIA SH3 domain ER export factor 3)
- NEDD9 (neural precursor cell expressed, developmentally down-regulated 9)
- OXSR1 (oxidative stress responsive kinase 1)
- P4HB (prolyl 4-hydroxylase subunit beta)
- PADI2 (peptidyl arginine deiminase 2)
- PTK2B (protein tyrosine kinase 2 beta)
- PYCARD (PYD and CARD domain containing)
- RHOA (ras homolog family member A)
- RIPK3 (receptor interacting serine/threonine kinase 3)
- RIPOR2 (RHO family interacting cell polarization regulator 2)
- S100A7 (S100 calcium binding protein A7)
- SLC8B1 (solute carrier family 8 member B1)
- SPN (sialophorin)
- SPNS2 (SPNS lysolipid transporter 2, sphingosine-1-phosphate)
- STK39 (serine/threonine kinase 39)
- TMEM102 (transmembrane protein 102)
- TNFRSF14 (TNF receptor superfamily member 14)
- WASL (WASP like actin nucleation promoting factor)
- WNK1 (WNK lysine deficient protein kinase 1)
- WNT5A (Wnt family member 5A)
- XCL1 (X-C motif chemokine ligand 1)
